Organism: Gallus gallus
Source: Gene Ontology annotations
Aspect: biological process
Evidence codes: IEA electronic annotation

Genes annotated directly (2):
- ABCB1LA (ATP-binding cassette, sub-family B (MDR/TAP), member 1-like A): involved in, IEA
- ATP8B1 (ATPase phospholipid transporting 8B1): involved in, IEA

Further genes annotated to more specific terms (1):
GABRE

GO term: regulation of chloride transport
Any process that modulates the frequency, rate or extent of chloride transport.
Identifier: GO:2001225
Parent terms: is a regulation of monoatomic anion transport
Regulates: regulates chloride transport
Child terms with annotated genes: negative regulation of chloride transport (1)
